# copper ion transmembrane transporter activity

Organism: Schizosaccharomyces pombe
Source: Gene Ontology annotations
Aspect: molecular function
Evidence codes: IBA biological aspect of ancestor; IEA electronic annotation; IMP mutant phenotype; ISO sequence orthology

Enables the transfer of copper (Cu) ions from one side of a membrane to the other.

Genes annotated directly (5):
- ctr6 (Cu transporter Ctr6): enables, IMP PMID:12244050; IEA; IBA
- ctr4 (Cu(2+) transporter complex subunit Ctr4): contributes to, IMP PMID:11274192 | enables, IEA
- SPOM_SPBC1703.13C (inorganic phosphate transporter): enables, ISO
- ctr5 (Cu transporter complex subunit Ctr5): contributes to, IMP PMID:11274192 | enables, IEA
- mfc1 (transporter mfc1): enables, IMP PMID:21828039

Further genes annotated to more specific terms (1):
- ccc2 (Cu(2+) transporting ATPase Ccc2)

Identifier: GO:0005375
Parent terms: is a transition metal ion transmembrane transporter activity
Child terms with annotated genes: P-type monovalent copper transporter activity (1)
